Organism: Homo sapiens
Source: miEAA, miRPathDB Reactome mature

microRNAs (4):
hsa-miR-324-5p, hsa-miR-92a-3p, hsa-miR-331-3p, hsa-miR-186-5p

microRNA set: Cross-presentation of soluble exogenous antigens (endosomes)
